Transcription factor: MEF2D (myocyte enhancer factor 2D)
Species: Homo sapiens
Database: ChEA3 tissue library, cervix
Content: genes co-expressed with the factor in samples of this tissue

Co-expressed genes (300):
ZMIZ2, ZNF865, ZNF787, SCAF1, SNRNP70, NCOR2, PRR12, PTPN23, PLD3, PIP5K1C, CRTC1, MXD4, BAG6, BTBD2, RNF44, MAML1, FURIN, RASA3, FKBP8, EEF2, RAB11B, MED25, MGAT4B, UBXN6, FBRS,
NFIC, PPP6R1, LRP5, DYRK1B, ATXN2L, ZYX, MAP1S, PRRC2A, FBRSL1, TCF3, WIZ, SEPTIN9, RAVER1, TSC22D4, PRKCSH, SAMD1, ZNF358, VEGFB, MBD6, CSNK1G2, SRCAP, SF3A2, CHERP, MLLT1, PTOV1,
LTBP4, PDLIM7, SAMD4B, ZBTB7B, FOXP4, ADGRE5, DVL3, PPAN-P2RY11, PKN1, PTBP1, CRTC2, GIT1, FLOT2, GDI1, MSLNL, PFKL, HCFC1, ATN1, SETD1A, NR1H2, CIZ1, CREBBP, SMARCA4, ZBTB12, PCGF2,
GNMT, FHL3, GNA11, ABCD1, UBQLN4, GZMM, CCDC97, RPL28, RNF40, MED12, RHBDF1, GORASP1, ELK1, DVL1, ATG9A, RUSF1, HDAC7, AGAP3, RAB40C, NHERF2, HPCAL1, ANO8, CYBA, MAP3K10, U2AF2,
ZNF768, SQSTM1, DOT1L, PEX6, FOXO4, PLPPR2, MED24, GNB2, INO80E, KCNAB2, SH2B2, RNPEPL1, NUCB1, CC2D1A, GLIS2, R3HDM4, ELF4, TMEM132A, GTPBP6, CDR2L, ZMIZ1, PRR14, BRPF3, RARA, B4GALT2,
KHSRP, SCAMP2, B4GALT7, ZDHHC9, UPF1, ZNF653, CNOT3, ARRDC2, EMD, IP6K1, RELA, DDA1, GUK1, SYVN1, NR1D1, BCL9L, DAZAP1, FGFRL1, PRCC, ZNF784, PSKH1, MAP2K7, RNF187, TSKU, DAP,
PPP1R12C, AP2A1, CARM1, GATAD2A, PITPNM1, STX1A, SORBS3, NPRL3, HSPB1, CDC42EP1, LMNA, NIBAN2, RAI1, VPS37C, RP13-128O4.3, TAF6, AC068134.10, EEFSEC, GMEB2, LY6K, SUPT5H, MMP23B, USF2, ARHGAP1, ZC3H18,
CYP2W1, ABL1, ZNF628, MCRIP2P1, UBAP2L, AC005077.14, SCAMP3, SLC25A6, ZNF524, DDX54, PIGT, ZIC2, STRN4, RNF208, ALDOA, ZNF579, BRD4, TBC1D9B, RAB11FIP5, YIPF2, EPN1, NFKBIL1, CCDC154, CTDNEP1, NHSL3,
TCAP, ZNF703, DCTN1, CIC, SCAP, TRAF7, SGTA, PHETA1, NR2F6, DNAAF5, ZNRF2P1, SIN3B, SAP25, HSPBP1, WBP2, PGAP6, POM121C, KCND1, MTSS2, FSCN1, RP11-5A19.5, MINK1, PRPF19, SOX12, TWF2,
HSD17B1P1, INPPL1, SDF4, SH3GL1, SF1, SLC38A5, NCSTN, GATA2, ZBTB4, TMEM86B, ARHGDIA, ZNF609, ABR, NT5DC2, SETD1B, POLD2, AMH, CPTP, CTD-2318O12.1, ZNF672, CCDC102A, NACC1, POLD1, AGPAT2, IRAK1,
TAB1, DHX37, C3, SH3GL1P3, TEAD4, ABTB1, ARHGEF11, NUP62, SHKBP1, RASIP1, TSC2, PANX2, CCAR2, NCLN, MPG, SLC9A3, CCDC86, KMT2B, AKT1S1, PFKP, CDIP1, GPC1, CDC34, TMEM214, NELFB,
SAMD10, TTLL12, SLC27A3, TKT, AC112497.1, ANKS1A, OGFR, CYB5R3, PPDPF, POM121, IZUMO4, G6PD, ANKRD52, CPNE2, CTDSP2, KLF16, FOSL2, PIK3R2, DOHH, DGKZ, THRA, AC004985.12, SCNN1D, MIB2, BICRA
